# abnormal basophil morphology

Organism: Mus musculus (genes given as human orthologs)
Source: Harmonizome dataset MPO Gene-Phenotype Associations
Set type: phenotype
Association: gene-phenotype associations from phenotyping studies of knockout mice
Measurement: association by various assays depending on phenotype

any structural anomaly of the immature or mature forms of a granular leukocyte that in its mature form has an irregularly shaped, pale-staining nucleus that is partially constricted into two lobes, and with cytoplasm that contains coarse, bluish-black granules of variable size; these cells contain vasoactive amines such as histamine and serotonin, which are released on appropriate stimulation (Mammalian Phenotype Ontology, MP_0002422)

Genes (14):
ALOX15, BMAL1, CPA3, GADD45A, GALNT1, GPRC5C, IKZF1, IL21R, IL4, ITGB2, KISS1R, KIT, LYN, TBK1

Link: http://www.informatics.jax.org/searches/Phat.cgi?id=MP:0002422
